Phragmoplast
Homo sapiens, Harmonizome dataset COMPARTMENTS Text-mining Protein Localization Evidence Scores 2025

Fibrous structure (light microscope view) that arises between the daughter nuclei at telophase and within which the initial partition (cell plate), dividing the mother cell in two (cytokinesis), is formed. Appears at first as a spindle connected to the two nuclei, but later spreads laterally in the form of a ring. Consists of microtubules. (Gene Ontology, GO_0009524)

Link: http://amigo.geneontology.org/amigo/term/GO:0009524
Set type: cellular component
Association: protein-cellular component associations from automated text-mining of biomedical literature
Measurement: association by text-mining

Genes (513):
PRAG1, NMRK1, CENPE, NEDD1, MZT1, RANGAP1, MAPK4, CCNL2, WRAP73, DCD, KDELR1, BUB3, TUBGCP6, TPX2, TUBGCP4, KIF4A, MAP4, MLEC, CLASRP, CLASP1, TUBGCP3, EXOC3, PFN4, PFN3, TUBG1,
CENPA, IFT81, MYB, PFN1, TUBG2, AURKB, MAP2K5, CIB3, NPPA, OPN1LW, EXOC1, CALML3, CDK1, CA8, CALM3, TUBA1C, CALML4, CALML6, CALML5, KIF11, ESF1, AGFG1, NUP88, KIF23, EXOC4,
MAPK6, NLRP2, AGTPBP1, EXOC7, REC8, INCENP, VPS72, KIFC1, H2BC21, TTL, EXOC6B, MYH14, KTN1, EXOC2, SEC14L1, CKAP5, CCT5, TRAPPC9, MOB3C, BUB1B, NAT14, RIC1, TTLL12, EPN3, CDCA8,
ALG11, BLTP2, EPN2, PFDN5, KATNA1, PPP4R1, TUBGCP5, PYDC1, CDC20, EXOC5, BUB1, SP3, DERL1, ULK4, SNX1, MOB3A, RPS7, SPAST, HAUS6, FIGN, H2BK1, DNM1L, H2BW2, H2BW1, H2BC12L,
H2BC13, H2BC18, H2BC17, H2BC14, RAB11A, H2BC26, H2BC9, TNFRSF10B, H2BC15, H2BC3, H2BC11, H2BC12, MSH4, H2BC1, H2BC4, MAP2K1, H2BC5, KIF22, SNRK, MAPRE1, PKN1, SMG7, TUBA3E, PFKL, RAB33B,
TUBAL3, PI4KB, HASPIN, TRMT6, EXOC8, CENPX, MOB1B, LAX1, SNAP91, CLTCL1, NAPSA, TUBE1, TUBA3D, TUBA8, MAP3K3, ESPL1, AURKC, H3-3B, TRAPPC11, CLTC, SPO11, FMN2, TLN2, GUSB, H3C7,
ADD1, MAP2K6, KIF15, METTL1, H3-5, H3-7, H3C13, AK3, H3-4, FTSJ1, KIF7, TLN1, KIF2C, TUBA1B, AURKA, BIN2, TERF1, CNTRL, COPB2, CAMSAP3, TUBGCP2, SCAMP2, TUB, KLC4, EXOC6,
THOC2, MED15, SKA1, ASDURF, SERPINA4, PLK1, VCP, KIF20A, RACGAP1, PFDN6, FBF1, PIP4K2A, NDC80, PLEK2, WEE1, GCC1, PLEK, TMOD4, TUBA4A, TUBA1A, P4HA2, SMC3, PLCD1, CCNB3, VPS45,
RACK1, PES1, LGALS4, HDDC2, PROK1, SNAP47, TVP23B, PHGDH, KIF27, P4HA1, ZKSCAN7, RIPK4, MAP3K4, ARHGEF4, MYLK, KIFAP3, KLC3, HSP90AB1, SKP1, PLEKHA3, TUBB2B, ADCY10, HSP90AA1, COG3, YKT6,
CETN3, WIPF1, ZIK1, TRAPPC10, CAMKMT, SSNA1, TUBB4B, PDPK1, GPS2, SYNGAP1, ZNF787, NIT1, KNL1, GOLPH3, PTTG2, TUBB8, PHC1, WDR12, ZNF823, MAP3K1, KIF9, PDS5A, GTPBP4, CCDC81, TRAPPC5,
ABHD13, SFRP4, POFUT1, ABCD1, GINS4, KIF5B, TRAPPC6A, CDC14A, COPG2, SEPTIN3, TRAPPC1, HLA-DRB5, VBP1, RHOT2, GPSM2, PPP3R2, UGP2, STK36, SGO1, KLC1, KIF2A, GATD3, HFM1, CDK5RAP2, BRK1,
IFT27, NUMA1, HSPB3, ANXA8L1, PFKFB3, NAA15, BCKDHA, AK4, PTTG1, DNASE2, BIRC5, CLIP1, TBCB, MLH1, CNTLN, TPI1, SHC2, LSM4, OCRL, CEP55, DRC3, TUBB6, KDM5D, MOB4, GDPGP1,
MYC, TMA7, SLCO6A1, CES4A, AGO4, GDAP2, PTEN, MSH5, VDAC3, TUBB4A, TUBB2A, CENPC, RAB1A, TRAPPC4, PXDNL, SCAMP1, PXDN, ITGA8, CDC42, COG5, LMNB2, NUF2, CCNA1, RINT1, CCDC192,
AKR1B10, ZFP2, TRAPPC2, TRAPPC3, SKA2, RMND5A, LINC02610, YME1L1, NUP54, MYO5B, SEPTIN7, UGT3A2, VTI1B, ETF1, MTM1, ULK3, RAD21, SNPH, SUN2, CCNH, UXT, UGT3A1, MAP3K11, BEX5, MUSK,
RAN, LRRCC1, ZW10, RNASE10, STX2, PKM, MRPL46, SMARCA2, SEC16A, MAPK7, CLINT1, NFYC, MINK1, MYO5C, RMND5B, KASH5, CAMSAP2, MAPK3, AGL, WAPL, ARHGEF3, PRH1, COPE, RPL21, NMD3,
TAC4, CCNA2, FAU, ARPC2, NR1I2, CALR, SCCPDH, SH3GL2, PRH2, DET1, MOB3B, AP3M1, SNTN, AP1M2, SKA3, LATS2, TFF3, ODF2, CFAP100, ACSL6, CDK2, ASB1, EEF1A2, PPP2R3A, STK38,
NCAPD2, TOGARAM1, RIMBP3, ORC4, COG6, TYSND1, TXNDC11, SASS6, H1-5, ATM, ZNF185, SLC25A1, ARF4, ATP12A, PRDX5, ATP4A, PGK1, ADM, SF3B4, ZWILCH, GABARAPL2, TM9SF1, SEC24A, SLC39A1, GPLD1,
PIF1, NFYB, VHL, PRC1, NEK6, SUCLG2, DLX2, IFT88, CDC23, ERC2, SLC26A3, NCAPH, ABCF3, CCL13, H2AC20, ATP8B2, H2AC19, SPICE1, RPS2, BET1, VPS4A, ARMC9, RAD50, KIF3A, GID8,
CFAP52, HAUS1, SNAP23, STX5, RAB6A, TNS4, COPZ1, LDHA, DCAF13, VARS1, PSMD4, CENPH, ORC6, DIMT1, ECT2, AP4S1, ARHGEF16, TNS2, RPL12, DSN1, ARFGAP1, FRK, CDH17, GALE, SPAG6,
UGCG, PDRG1, PNMA1, HAUS8, LMNB1, TRAPPC12, ARHGAP1, DRG2, TUBB, LGI2, PEMT, UTP15, CHORDC1, CD248, AP5S1, SLC29A2, ARMC8, TXN2, RTN1, EXTL1, FZR1, PHF2, LNPK, DBN1, SOCS6,
BIN1, RAD51, AMPH, SPEF1, UPB1, CEP192, TFDP3, FHDC1, TRIP11, VPS16, RANBP10, CDC6, WDR1
